Gene list: KT 5823
Species: Homo sapiens
Database: Harmonizome dataset CTD Gene-Chemical Interactions
Link: http://ctdbase.org/detail.go?type=chem&acc=C073601
Set type: chemical
Association: gene-chemical associations by manual literature curation
Measurement: association by literature curation

Genes (23):
APP, ARHGEF17, BDNF, CASP3, CHRM1, CHRM2, CREB1, EDN1, EDN3, FOS, GNRH1, GPER1, GSK3B, IL1B, MAPK1, MAPK3, MAPKAPK5, PLAT, PRKG1, RHOA, SPP1, TNF, TRPC6
